# PRKCE (protein kinase C epsilon)

Organism: Homo sapiens
Source: KEA3, PhosphoSitePlus 2021 library
Content: substrates from PhosphoSitePlus

Substrates (42):
ADAM17, ADAP1, ALDH2, ATF2, AURKB, BAD, CHAT, CORO1B, CREB1, CTNND1, EGFR, FGFR1, GJA1, GLS, GNAI2, IKBKB, IQGAP1, ITGB1, KCNK3, KEAP1, KIR3DL1, KRT18, MAPT, MCU, MET,
MIIP, NANOG, NREP, OCLN, PPP1R14A, PRKCE, PRKD1, PRKD2, RAB11A, RAB5A, RPS6KB2, SLC6A2, STAT3, TICAM2, TNNI3, UGT1A7, XIAP
